Organism: Danio rerio
Source: Alliance of Genome Resources curated wild-type expression
Aspect: zebrafish anatomy

Genes expressed here (23):
- cnrip1a (cannabinoid receptor interacting protein 1a): (Adult, RT-PCR) PMID:36553541; (Juvenile:Days 30-44, RNA in situ) PMID:36553541
- ppp3r1b (protein phosphatase 3 (formerly 2B), regulatory s1ubunit B, alpha isoform, b): (Adult, RT-PCR) PMID:36553541
- pou4f1 (POU class 4 homeobox 1): (Adult, RT-PCR) PMID:36553541
- elavl4 (ELAV like RNA binding protein 4): (Adult, RT-PCR) PMID:36553541
- gab1 (GRB2 associated binding protein 1): (Adult, RT-PCR) PMID:36553541
- pvalb9 (parvalbumin 9): (Adult, RNA in situ) PMID:36598134
- otos2 (otospiralin 2): (Larval:Day 5, RNA in situ) PMID:31838648
- gsdmea (gasdermin Ea): (Adult, RT-PCR) PMID:36553541
- cabp1b (calcium binding protein 1b): (Adult, RNA in situ) PMID:36598134
- otos (otospiralin): (Larval:Day 5, RNA in situ) PMID:31838648
- mettl13 (methyltransferase 13, eEF1A lysine and N-terminal methyltransferase): (Adult, RT-PCR) PMID:36553541
- cabp2b (calcium binding protein 2b): (Adult, RNA in situ) PMID:36598134
- clrn2 (clarin 2): (Adult, RT-PCR) PMID:33496845
- plek (pleckstrin): (Adult, RT-PCR) PMID:36553541
- slc26a5 (solute carrier family 26 member 5): (Adult, cDNA clone) PMID:17272340
- eya4 (EYA transcriptional coactivator and phosphatase 4): (Adult, RT-PCR) PMID:36553541
- pkd1l1 (polycystin 1 like 1, transient receptor potential channel interacting): (Larval:Day 4, RNA in situ) PMID:28271061; (Larval:Day 5, RNA in situ) PMID:28271061
- ppp3r1a (protein phosphatase 3, regulatory subunit B, alpha a): (Adult, RT-PCR) PMID:36553541
- tecta (tectorin alpha): (Larval:Day 5, immunohistochemistry) PMID:25758224; (Larval:Protruding-mouth, immunohistochemistry) PMID:25758224
- slc1a3a (solute carrier family 1 member 3a): (Adult, RT-PCR) PMID:36553541
- cnrip1b (cannabinoid receptor interacting protein 1b): (Adult, RT-PCR) PMID:36553541
- gsdmeb (gasdermin Eb): (Adult, RT-PCR) PMID:36553541
- otofa (otoferlin a): (Larval:Day 5, immunohistochemistry) PMID:20809368

Further genes annotated to more specific terms (26):
- agr2 (anterior gradient 2)
- atoh1a (atonal bHLH transcription factor 1a)
- cahz (carbonic anhydrase)
- cnmd (chondromodulin)
- col2a1a (collagen, type II, alpha 1a)
- dre-mir-183 (microRNA 183)
- foxm1 (forkhead box M1)
- gfi1aa (growth factor independent 1A transcription repressor a)
- gfi1ab (growth factor independent 1A transcription repressor b)
- gpc1a (glypican 1a)
- mir18a (microRNA 18a)
- myo7aa (myosin VIIAa)
- ntrk2b (neurotrophic tyrosine kinase, receptor, type 2b)
- otog (otogelin)
- otogl (otogelin-like)
- pax2a (paired box 2a)
- pax5 (paired box 5)
- phex (phosphate regulating endopeptidase homolog, X-linked)
- serpina1 (serpin peptidase inhibitor, clade A (alpha-1 antiproteinase, antitrypsin), member 1)
- serpini1 (serpin peptidase inhibitor, clade I (neuroserpin), member 1)
- sox10 (SRY-box transcription factor 10)
- sox2 (SRY-box transcription factor 2)
- sox3 (SRY-box transcription factor 3)
- sparc (secreted protein, acidic, cysteine-rich (osteonectin))
- tectb (tectorin beta)
- trpv4 (transient receptor potential cation channel, subfamily V, member 4)

Structure: utricle
Otolith organ comprised of the macula utricle and lapillus. The lagena is part of the pars superior. The utricle functions in the detection of movement.
Identifier: ZFA:0000700
Synonyms: utriculus
Parent terms: is a anatomical entity; is a multi-tissue structure; part of otolith organ; part of pars superior ear
Child terms with annotated genes: macula utricle (21); lapillus (7)
